arachnodactyly
Mus musculus, Mouse Genome Informatics, Mammalian Phenotype annotations of single-gene genotypes

the digits are abnormally long and slender

Identifier: MP:0006296
Synonyms: achromachia
Parent terms: is a abnormal digit morphology

Genes whose perturbation gives this phenotype (2):
- Npr3 (natriuretic peptide receptor 3): Npr3<lgj>/Npr3<lgj> PMID:10468599; Npr3<lgj-2J>/Npr3<lgj-2J> PMID:10468599; Npr3<lgj-4J>/Npr3<lgj-4J>; 1 more
- Cbs (cystathionine beta-synthase): Cbs<tm1Unc>/Cbs<tm1Unc> PMID:15622513
